Organism: Homo sapiens
Source: Harmonizome
Gene-disease associations sourced from curated repositories, GWAS catalogues, animal models and the scientific literature

## Congenital Leptin Deficiency
Genes: LEP, LEPR, MC4R

## Salivary Gland Low Grade Cribriform Cystadenocarcinoma
Genes: ANO1, S100A1, S100B

## 2Q32Q33 Microdeletion Syndrome
Genes: MYO1B, SATB2

## Periodic Fever, Aphthous Stomatitis, Pharyngitis, And Adenopathy Syndrome [Pfapa]
Genes: MEFV

## Childhood Small Intestinal Carcinoma
Genes: MLH1, MSH2, PTEN, TP53

## Pancreas Divisum
disease cluster belonging to disease group unknown (Genetic Association Database)
Genes: CFTR, CTRC, PRSS1, SPINK1

## Arylsulfatase A Pseudodeficiency
Genes: ARSA

## Lymphoid Depletion
Genes: CD3D, CD3E, ITGAM, ITGB2

## Allergic Keratoconjunctivitis
Genes: TSLP

## Desmoplastic Fibroblastoma
Genes: ACTB, AMACR, CD34, FOSL1, VIM

## Yellow Mutant Oculocutaneous Albinism
Genes: TYR

## Tumor Necrosis Factor Receptor Associated Periodic Syndrome [Traps]
Genes: ADIPOQ, MEFV, NLRP3, ROS1, TNF, TNFRSF1A

## Localized Neuroblastoma
Genes: MAPRE2, MDM2, MYCN, NUMBL, TUBB

## Port-Wine Stain With Oculocutaneous Melanosis
Genes: GNA11, GNAQ, IKBKG

## Brown Oculocutaneous Albinism
Genes: OCA2, TYRP1

## Albinism, Tyrosinase-Negative
Genes: MITF, TYR

## Resectable Neuroblastoma
Genes: MYCN

## Adrenal Neuroblastoma
An adrenal gland cancer that derives_from immature neuroblastic cells. (Human Disease Ontology, DOID_5718)
Genes: APH1A, IGFBP7, SFPQ, TFE3

## Autosomal Recessive Ocular Albinism
Genes: OCA2, TYR

## Albinism, Tyrosinase-Positive
Genes: MITF, TYR

## Gastric Inflammatory Myofibroblastic Tumor
Genes: ALK, CDK4, MDM2

## Autosomal Dominant Oculocutaneous Albinism
Genes: SLC45A2

## Hepatic Periportal Necrosis
A type of hepatic necrosis that is concentrated around the necrosis of hepatocytes localized around the intrahepatic branch of portal vein. (Human Phenotype Ontology, HP_0002614)
Genes: ETFA, ETFB, ETFDH

## Brain Tumor-Polyposis Syndrome 2 (Disorder)
Genes: APC

## Chronic Iron Overload
Genes: APOE, CDA, DECR1, REN, TIMP3

## Parathyroid Hormone-Related Peptide-Secreting Tumor
Genes: PTH

## Hormone Receptor Positive Tumor
Genes: ERBB2

## Necrosis Nec
Genes: PCSK1

## Pten Hamartoma Tumor Syndrome With Granular Cell Tumor
Genes: EGFR, PIK3CA, PTEN

## Periodic Paralysis With Later-Onset Distal Motor Neuropathy
Genes: MT-ATP6, MT-ATP8


Collection: DisGeNET Gene-Disease Associations
